flavonoid metabolic process
Mus musculus, Gene Ontology annotations

The chemical reactions and pathways involving flavonoids, a group of water-soluble phenolic derivatives containing a flavan skeleton including flavones, flavonols and flavanoids, and anthocyanins.

Identifier: GO:0009812
Synonyms: flavonoid metabolism
Parent terms: is a metabolic process
Child terms with annotated genes: flavonoid catabolic process (1); flavone metabolic process (8)
Aspect: biological process
Evidence codes: IEA electronic annotation; ISO sequence orthology

Genes annotated directly (3):
- Cyp1a1 (cytochrome P450, family 1, subfamily a, polypeptide 1): involved in, ISO; IEA
- Sult1b1 (sulfotransferase family 1B, member 1): involved in, IEA; ISO
- Ugt1a1 (UDP glucuronosyltransferase 1 family, polypeptide A1): involved in, ISO; IEA

Further genes annotated to more specific terms (7):
Lct Ugt1a2 Ugt1a6a Ugt1a6b Ugt1a7c Ugt1a8 Ugt1a9
